shunt
Homo sapiens, Harmonizome dataset GeneRIF Biological Term Annotations

Set type: biological term
Association: gene-biological term associations from literature-supported statements describing functions of genes
Measurement: association by literature curation

Genes (11):
APOE, CYP2C9, G6PD, HGF, IDO1, LATS2, NOS3, NOTCH3, PPP1R13B, TP53, VEGFA
